GO term: protein desumoylation
Species: Candida tropicalis MYA-3404
Database: Gene Ontology annotations
Description: The process in which a SUMO protein (small ubiquitin-related modifier) is cleaved from its target protein.
Identifier: GO:0016926
Synonyms: desumoylation; protein desumolation
Parent terms: is a peptidyl-lysine modification; is a protein modification by small protein removal
Aspect: biological process
Evidence codes: IEA electronic annotation

Genes annotated directly (3):
- CTRG_00755 (C48 family peptidase): acts upstream of or within, IEA
- ULP1 (Ulp1p): acts upstream of or within, IEA
- ULP3 (SUMO protease): acts upstream of or within, IEA
